Gene set: ns5a
Species: Homo sapiens
Database: Harmonizome dataset GeneRIF Biological Term Annotations
Set type: biological term
Association: gene-biological term associations from literature-supported statements describing functions of genes
Measurement: association by literature curation

Genes (64):
EIF2AK2, PLIN3, GPS2, CTNNB1, POLR2K, KCNB1, NR1H3, ABCB1, PI4KB, TBC1D20, HSPA1A, PIN1, BIRC5, CXCL8, HK2, PITX1, VAPB, CSNK2A1, PIK3R2, SP1, MAP3K11, GADD45A, IFNL3, EIF4EBP1, ABCG2,
PCK2, TBC1D8, NFAT5, VAPA, SYK, C3, FKBP8, FLNA, TP53, PPIA, APOE, FYN, ACBD3, UGCG, IFNA1, CSNK1A1, ARFGAP1, TGFB1, ANXA2, TGFBR1, PLA1A, STAT1, ASPM, PI4KA, SREBF1,
RSAD2, IRF9, MAPK14, PLK1, RAB18, VIM, BIN1, SMYD3, PCLAF, GRB2, MKI67, HAMP, RAB1A, DGAT1
